Organism: Homo sapiens
Source: Harmonizome dataset GeneRIF Biological Term Annotations
Set type: biological term
Association: gene-biological term associations from literature-supported statements describing functions of genes
Measurement: association by literature curation

Genes (15):
LEP, ALOX12, AMH, FGF9, IL1A, HSD11B1, FOXO1, MMP27, F2RL1, NOD2, PPARG, FMO3, LEPR, NOD1, PI3

Set: menstruation
The cyclic, physiologic discharge through the vagina of blood and endometrial tissues from the nonpregnant uterus. (Gene Ontology, GO_0042703)
